Organism: Homo sapiens
Source: Human Phenotype Ontology gene annotations

Genes with this phenotype in their diseases (4):
- ALG9 (ALG9 alpha-1,2-mannosyltransferase): ALG9-congenital disorder of glycosylation (OMIM:608776, 1/4)
- MRPS22 (mitochondrial ribosomal protein S22): hypotonia with lactic acidemia and hyperammonemia (OMIM:611719, 3/3)
- SNAPIN (SNAP associated protein): neurodevelopmental disorder with structural brain abnormalities and craniofacial abnormalities (OMIM:621393, 2/2)
- THOC2 (THO complex subunit 2): arthrogryposis multiplex congenita-7, X-linked (OMIM:301127, 2/2)

Phenotype: Fetal skin edema
A separation of skin in one or more regions of the body or even along the entire length of body wall (to a degree greater than gestational-age related norms) related to pathologically increased fluid accumulation in the subcutaneous tissue.
Identifier: HP:0025672
Parent terms: is a Edema; is a Abnormal fetal skin morphology
